protein-DNA complex disassembly
Gallus gallus, Gene Ontology annotations

The disaggregation of a protein-DNA complex into its constituent components.

Identifier: GO:0032986
Synonyms: DNA-protein complex disassembly
Parent terms: is a protein-containing complex disassembly; is a protein-DNA complex organization
Child terms with annotated genes: nucleosome disassembly (3); DNA recombinase disassembly (2)
Aspect: biological process
Evidence codes: IEA electronic annotation

Genes annotated directly (2):
- RPL23 (ribosomal protein L23): involved in, IEA
- MYC (v-myc avian myelocytomatosis viral oncogene homolog): involved in, IEA

Further genes annotated to more specific terms (5):
- ATAD2 (ATPase family, AAA domain containing 2)
- ATAD2B (ATPase family, AAA domain containing 2B)
- FIGNL1 (fidgetin like 1)
- FIRRM (FIGNL1 interacting regulator of recombination and mitosis)
- SSRP1 (structure specific recognition protein 1)
